GO term: nuclear matrix anchoring at nuclear membrane
Species: Mus musculus
Database: Gene Ontology annotations
Description: The process in which the nuclear matrix, the dense fibrillar network lying on the inner side of the nuclear membrane, is directly or indirectly linked to the nuclear membrane.
Identifier: GO:0090292
Synonyms: nucleoskeleton anchoring at nuclear membrane
Parent terms: is a nuclear matrix organization; is a maintenance of protein location in nucleus
Aspect: biological process
Evidence codes: IEA electronic annotation; ISO sequence orthology

Genes annotated directly (3):
- Sun1 (Sad1 and UNC84 domain containing 1): involved in, IEA; ISO
- Sun2 (Sad1 and UNC84 domain containing 2): involved in, IEA; ISO
- Syne1 (spectrin repeat containing, nuclear envelope 1): involved in, ISO
